Relations of Homo sapiens P2RY14 in curated interaction databases, through Pathway Commons

P2RY14 interacts with APOB (BioGRID) [PMID 26186194]; ATP12A (IntAct/BioGRID) [PMID 26186194, 28514442, 33961781]; HNF4A (BIND) [PMID 14988562]; PLAT (BIND) [PMID 8613982]; PRKN (BioGRID) [PMID 35256949]; RAP2A (BioGRID) [PMID 26186194].